hyperhomocysteinemia
Homo sapiens, Alliance of Genome Resources disease annotations

An amino acid metabolic disorder that involves an abnormally large level of homocysteine in the blood.

Identifier: DOID:9279
Synonyms: homocysteinemia; homocysteine, total plasma, elevated; hyperhomocysteinaemia; hyperhomocysteinemias
Parent terms: is a Vitamin B Deficiency; is a Malabsorption Syndromes; is a amino acid metabolic disorder
Child terms with annotated genes: cystathioninuria (1); homocystinuria (11)
Evidence codes: IAGP association of genotype and phenotype; IEA electronic annotation; IEP expression pattern

Associated genes (27):
- GRIN2B (glutamate ionotropic receptor NMDA type subunit 2B): implicated via orthology, IEA based on Grin2b (Rno)
- ECE1 (endothelin converting enzyme 1): implicated via orthology, IEA based on Ece1 (Rno)
- ICAM1 (intercellular adhesion molecule 1): marker via orthology, IEA based on Icam1 (Rno)
- CCL2 (C-C motif chemokine ligand 2): marker via orthology, IEA based on Ccl2 (Rno)
- GRIA1 (glutamate ionotropic receptor AMPA type subunit 1): implicated via orthology, IEA based on Gria1 (Rno)
- NGF (nerve growth factor): marker via orthology, IEA based on Ngf (Rno)
- CXCL1 (C-X-C motif chemokine ligand 1): marker, IEP PMID:11950713
- NPPB (natriuretic peptide B): marker via orthology, IEA based on Nppb (Rno)
- AHCY (adenosylhomocysteinase): implicated via orthology, IEA based on Ahcy (Rno), SAH1 (Sce)
- CBS (cystathionine beta-synthase): marker via orthology, IEA based on Cbs (Rno) | implicated via orthology, IEA based on Cbs (Mmu) | implicated, IAGP PMID:10704624
- F8 (coagulation factor VIII): implicated via orthology, IEA based on F8 (Rno)
- F2 (coagulation factor II, thrombin): implicated via orthology, IEA based on F2 (Rno)
- F10 (coagulation factor X): implicated via orthology, IEA based on F10 (Rno)
- GPX1 (glutathione peroxidase 1): marker via orthology, IEA based on Gpx1 (Rno)
- SOD2 (superoxide dismutase 2): marker via orthology, IEA based on Sod2 (Rno)
- GRIN2A (glutamate ionotropic receptor NMDA type subunit 2A): implicated via orthology, IEA based on Grin2a (Rno)
- F12 (coagulation factor XII): implicated via orthology, IEA based on F12 (Rno)
- ATP1A1 (ATPase Na+/K+ transporting subunit alpha 1): marker via orthology, IEA based on Atp1a1 (Rno)
- ATP1A2 (ATPase Na+/K+ transporting subunit alpha 2): marker via orthology, IEA based on Atp1a2 (Rno)
- G6PD (glucose-6-phosphate dehydrogenase): marker via orthology, IEA based on G6pd (Rno)
- MTHFR (methylenetetrahydrofolate reductase): implicated, IAGP PMID:10679944; IAGP PMID:12471611
- DYRK1A (dual specificity tyrosine phosphorylation regulated kinase 1A): marker via orthology, IEA based on Dyrk1a (Rno)
- CXCL5 (C-X-C motif chemokine ligand 5): marker, IEP PMID:11950713
- MTR (5-methyltetrahydrofolate-homocysteine methyltransferase): implicated, IAGP PMID:12068375
- APOE (apolipoprotein E): marker via orthology, IEA based on Apoe (Rno)
- BCHE (butyrylcholinesterase): implicated via orthology, IEA based on Bche (Rno)
- EDNRA (endothelin receptor type A): marker via orthology, IEA based on Ednra (Rno)

Further genes annotated to more specific terms (8):
CTH HCFC1 LMBRD1 MMACHC MMADHC MTRR PRDX1 THAP11
